# KMT2A (lysine methyltransferase 2A)

Organism: Homo sapiens
Source: ChEA3 tissue library, all tissues
Content: genes co-expressed with the factor in samples of this tissue

Co-expressed genes (300):
HECTD4, SPEN, SMG1, MACF1, SRRM2, YLPM1, EP300, KMT2C, UBR4, SYNE2, ARID1A, TRRAP, SRCAP, KIAA1328, HUWE1, WNK1, KAT6A, RPAP2, CREBBP, PRRC2C, NKTR, CHD6, POLR2J3, ATP9B, EP400,
ARID1B, ASTN2, GATAD2B, DDX17, BLOC1S6, PRRC2B, SFT2D2, ZNF609, KMT2D, MIPOL1, FRK, POGZ, GOLGB1, MYCBP2, BIRC6, BOD1L1, RP11-1023L17.1, AP000769.1, NFAT5, BAZ2A, VPS13B, RP11-124L9.2, MTCL2, TAF1, FAM241A,
ANKRD17, SMARCC2, SON, NSD1, FSIP2, UBN2, ANKRD11, INTU, ADAMTSL3, SETD2, NEDD4, RNF169, ATM, GSE1, ATXN3, JMJD1C, NIPBL, FAM228B, NUMA1, TAOK1, LRRC37A4P, NR2C2, VPS13D, ZNF621, HERC1,
PCM1, TNRC6A, WASH5P, TCF20, RBM25, RBM33, BLTP1, ZNF445, IQCN, DYNC1H1, SETD5, CELSR3, MECP2, STARD9, REV3L, CHD2, RNF213, PDE10A, AGO3, MED13L, MKI67, RASEF, SMG1P1, RERE, AAK1,
BDP1, CFLAR, FRYL, NF1, ARIH1, CEP350, MBD5, CLASP1, ANKHD1, CHD7, AGO2, PCNT, AFF4, NSD2, UTRN, TMEM45A, NPIPA1, SPDYE16, HIPK2, TMEM212, PHIP, PCLO, ANKRD36, MDN1, AKAP13,
NSD3, ODF2L, DDX6, HIVEP1, CLN5, REL, CTD-2540L5.9, ARL17A, FTO, ZBTB37, DNHD1, NCOA6, MGA, SFSWAP, PRPF8, VPS13C, MSI2, HELB, SFPQ, ALMS1, PHF12, MED13, USP34, CEP250, UBR5,
PRDM2, UNC80, PCSK7, KDM2A, HERC2, USP24, CHD4, TIGD1, ZNF704, SYNRG, KANSL1, KHDC4, CDK12, POLE, ELK4, CACNA1A, RBBP6, B4GALNT2, MARF1, TRIM33, LRBA, CHD9, C2CD3, CPLANE1, HCFC1,
SZT2, ARHGAP35, CHD3, ZNF587, CICP14, ATXN7, FOXK1, KIF1B, BAZ1B, MLLT6, SYNGAP1, PBRM1, PNISR, WDFY3, DICER1, HTT, AC023283.1, MORC4, SIPA1L3, LENG8, ZC3H6, OGT, CCDC125, SPG11, TNRC6B,
PRR12, ASXL3, WDPCP, SUGP2, KLF12, RAI1, AP000347.2, PCNX1, PKD1P6, PRKDC, AKAP9, RPRD2, SLC35E2B, DST, MICAL3, NFASC, TRIM56, CNOT1, ZC3H11A, PCGF3, PKD1P1, PLXNA3, MPV17L, FNBP4, CCDC88C,
CACNA1F, KIDINS220, ACIN1, HELZ, NOPCHAP1, SULT1B1, DGKH, KMT2E, ASXL1, PCNX4, TPR, NUFIP2, INTS6, RFX7, ACOT11, KMT2B, SPECC1L, ZMIZ1, PEAK1, GCC2, MAPKAPK5, ARHGAP21, ZNF37A, PLCG1, KDM3B,
PAXBP1, POM121C, HP1BP3, MAP2, SETD1B, OGA, ANKLE2, RALGAPA1, BCOR, UBXN7, HLA-DQA1, DIDO1, FRMD4A, EPC1, NIN, FAM193A, SREK1, MDM4, PHF21A, HNRNPU, ZMIZ2, USF3, SEC16A, VPS13A, ZSWIM8,
CFAP54, PLEKHG2, TASOR2, XRCC2, AKAP11, ZC3H13, SCAF4, HNRNPCP1, PKD1, SCAF8, ITPR2, GOLGA8A, MAB21L3, ATN1, EHMT1, INPP4A, CCDC14, PHC3, ZNF264, BRPF3, TRAPPC10, ITSN1, FAM193B, TNRC6C, ZBTB20
